GO term: D-amino acid catabolic process
Species: Sus scrofa
Database: Gene Ontology annotations
Description: The chemical reactions and pathways resulting in the breakdown of D-amino acids, the D-enantiomers of amino acids.
Identifier: GO:0019478
Synonyms: D-amino acid breakdown; D-amino acid catabolism; D-amino acid degradation
Parent terms: is a amino acid catabolic process; is a non-proteinogenic amino acid catabolic process
Child terms with annotated genes: D-serine catabolic process (1); D-alanine catabolic process (1)
Aspect: biological process
Evidence codes: IBA biological aspect of ancestor; IDA direct assay; IEA electronic annotation; ISS sequence or structural similarity

Genes annotated directly (2):
- DAO (D-amino acid oxidase): involved in, IDA PMID:16751595; IDA PMID:2572224; IEA
- DDO (D-aspartate oxidase): involved in, IDA PMID:16751595; IDA PMID:17234685; IEA; ISS; 1 more
